Organism: Mus musculus
Source: miEAA, NPInter mature

microRNAs (5):
- mmu-miR-7a-5p
- mmu-miR-652-3p
- mmu-miR-423-3p
- mmu-miR-6921-5p
- mmu-miR-7b-5p

microRNA set: Gm4134
